Relations of Homo sapiens TAOK1 in MSigDB transcription factor motif sets, through Pathway Commons

TAOK1 has its expression controlled by E2F1; E2F4; ELK1; ESRRA; GCM1; HNF1A; ITGAL; MAF; MAX; MAZ; MEIS1; MYC; MYOD1; NR1H3; NRF1; PAX4; PPARA; RB1; RFX1; RORA; RXRB; SF1; SP1; SREBF1; STAT3.
TAOK1 has its expression controlled by STAT6; TCF3; TFDP1; TFDP2; VDR; YY1; ZBTB14; ZIC1.